Structure: heart apex
Species: Mus musculus
Database: Alliance of Genome Resources curated wild-type expression
Identifier: EMAPA:36793
Parent terms: part of heart
Aspect: anatomical structure

Genes expressed here (21):
- Ccn2 (cellular communication network factor 2): (TS22, immunohistochemistry) PMID:18481203; (TS20, immunohistochemistry) PMID:18481203
- Txn2 (thioredoxin 2): (TS28, western) PMID:38266827
- Hspd1 (heat shock protein 1 (chaperonin)): (TS28, western) PMID:38266827
- Hmox1 (heme oxygenase 1): (TS28, western) PMID:38266827
- Clpp (caseinolytic mitochondrial matrix peptidase proteolytic subunit): (TS28, western) PMID:38266827
- Hsf1 (heat shock factor 1): (TS28, western) PMID:38266827
- Hsp90ab1 (heat shock protein 90 alpha (cytosolic), class B member 1): (TS28, western) PMID:38266827
- Sod1 (superoxide dismutase 1, soluble): (TS28, western) PMID:38266827
- Hsp90aa1 (heat shock protein 90, alpha (cytosolic), class A member 1): (TS28, western) PMID:38266827
- Sod2 (superoxide dismutase 2, mitochondrial): (TS28, western) PMID:38266827
- Prdx3 (peroxiredoxin 3): (TS28, western) PMID:38266827
- Nfatc1 (nuclear factor of activated T cells, cytoplasmic, calcineurin dependent 1): (TS19, RNA in situ) PMID:9515963
- Kcne1 (potassium voltage-gated channel, Isk-related subfamily, member 1): (TS27, RNA in situ) PMID:11007485
- Ppp1r15a (protein phosphatase 1, regulatory subunit 15A): (TS28, western) PMID:38266827
- Atf4 (activating transcription factor 4): (TS28, western) PMID:38266827
- Hspa1b (heat shock protein family A (Hsp70) member 1B): (TS28, western) PMID:38266827
- Ldha (lactate dehydrogenase A): (TS28, western) PMID:38266827
- Nfe2l2 (nuclear factor, erythroid derived 2, like 2): (TS28, western) PMID:38266827
- Ccn5 (cellular communication network factor 5): (TS22, immunohistochemistry) PMID:18481203; (TS20, immunohistochemistry) PMID:18481203
- Cox4i1 (cytochrome c oxidase subunit 4I1): (TS28, western) PMID:38266827
- Eif2s1 (eukaryotic translation initiation factor 2, subunit 1 alpha): (TS28, western) PMID:38266827
